Elg1 RFC-like complex
Bos taurus, Gene Ontology annotations

A pentameric replication factor C (RLC) complex, which unloads the DNA polymerase processivity factor proliferating cell nuclear antigen (PCNA) from chromatin and has roles in telomere length regulation and other aspects of genome stability. In Saccharomyces the subunits are known as Elg1p, Rfc2p, Rfc3p, Rfc4p, and Rfc5p.

Identifier: GO:0031391
Synonyms: Elg1-RFC; Elg1-RLC; RFC (Elg1)
Parent terms: is a catalytic complex; part of chromosome
Aspect: cellular component
Evidence codes: IEA electronic annotation

Genes annotated directly (3):
- ATAD5 (ATPase family AAA domain containing 5): part of, IEA
- RFC1 (replication factor C subunit 1): part of, IEA
- RFC4 (replication factor C subunit 4): part of, IEA
